Naegeli-Franceschetti-Jadassohn syndrome
Xenopus tropicalis, Alliance of Genome Resources disease annotations

A ectodermal dysplasia characterized by reticulate hyperpigmentation that made fade with age, palmoplantar keratoderma, absence of dermatoglyphics, abnormal sweat function and dental anomalies that has material basis in heterozygous mutation in the KRT14 gene on chromosome 17q21.2.

Identifier: DOID:0111528
Synonyms: Naegeli syndrome; NFJS; NFJ syndrome
Parent terms: is a autosomal dominant disease; is a hypohidrosis; is a ectodermal dysplasia; is a palmoplantar keratosis
Evidence codes: IEA electronic annotation

Associated genes (1):
- krt17 (keratin 17): implicated via orthology, IEA based on KRT14 (Hsa)
